microRNA set: Nfix
Species: Mus musculus
Database: miEAA, miRTarBase mature

microRNAs (4):
- mmu-miR-26a-5p
- mmu-miR-301b-3p
- mmu-miR-149-5p
- mmu-miR-24-3p
